Gene list: GOMF_15_HYDROXYPROSTAGLANDIN_D_DEHYDROGENASE_NADPPLUS_ACTIVITY
Species: Mus musculus
Database: MSigDB 2026.2.Mm, GO molecular function
Description: 15-hydroxyprostaglandin-D dehydrogenase (NADP+) activity
Exact source: GO:0047020

Members (10):
Akr1c13, Akr1c12, Akr1c20, Akr1cl, Akr1c14, Akr1c19, Akr1c21, Cbr1, Akr1c6, Akr1c18
